Disease: leukoencephalopathy with vanishing white matter
Species: Mus musculus
Database: Alliance of Genome Resources disease annotations
Description: A leukodystrophy characterized by variable neurologic features resulting from deficiency in astrocyte maturation, including progressive cerebellar ataxia, spasticity, and cognitive impairment associated with white matter lesions on brain imaging with onset from early infancy to adulthood.
Identifier: DOID:0060868
Synonyms: CACH; CACH/VWM; childhood ataxia with central nervous system hypomyelination; childhood ataxia with central nervous system hypomyelinization; VANISHING WHITE MATTER DISEASE; vanishing white matter leukodystrophy
Parent terms: is a autosomal recessive disease; is a leukodystrophy; is a ovarian disease; is a Leukoencephalopathies
Child terms with annotated genes: leukoencephalopathy with vanishing white matter 5 (1); leukoencephalopathy with vanishing white matter 4 (1); leukoencephalopathy with vanishing white matter 3 (1); leukoencephalopathy with vanishing white matter 2 (1); leukoencephalopathy with vanishing white matter 1 (1)
Evidence codes: IEA electronic annotation; TAS traceable author statement

Associated genes (5):
- Eif2b1 (eukaryotic translation initiation factor 2B, subunit alpha): implicated via orthology, IEA based on GCN3 (Sce)
- Eif2b5 (eukaryotic translation initiation factor 2B, subunit 5 epsilon): implicated, TAS (Eif2b5<tm1.1Vdk>) PMID:26974157; TAS (Eif2b5<tm1Oels>) PMID:20826436; TAS (Eif2b5<tm1Oels>) PMID:23056417; 1 more | implicated via orthology, IEA based on EIF2B5 (Hsa), GCD6 (Sce), eif2b5 (Dre)
- Eif2b4 (eukaryotic translation initiation factor 2B, subunit 4 delta): implicated via orthology, IEA based on GCD2 (Sce) | implicated, TAS (Eif2b4<tm1.1Vdk>) PMID:26974157
- Eif2b3 (eukaryotic translation initiation factor 2B, subunit 3): implicated via orthology, IEA based on eif2b3 (Dre)
- Eif2b2 (eukaryotic translation initiation factor 2B, subunit 2 beta): implicated via orthology, IEA based on EIF2B2 (Hsa), GCD7 (Sce)
